Oculocerebrorenal Syndrome
Homo sapiens, DisGeNET, all sources

UMLS: C0028860
Class: Disease or Syndrome

Score 0.3 or more (1):
OCRL

Score below 0.1, mostly text-mined (53):
INPP5B, ACTB, CLCN5, ARHGAP1, INPP5D, INPP5K, INPP5E, PHETA1, ADRB2, AFP, ANXA2, CES1, CETP, ABCC2, CTSD, DCX, G6PD, GH1, GRB2, HOXD13, HPRT1, HTC2, INPP5A, MTM1, NAGLU,
PAFAH1B1, PIP, PLEK, PTBP1, PTEN, RAB5A, SCN7A, SHH, SMARCA1, SLC22A6, SLC22A8, SCRN1, NR1H4, ABCC4, SIX2, PALLD, APPL1, BFAR, SNX9, NBAS, MCOLN1, PTBP2, SESN2, SCRN2, CIMAP3,
PHETA2, ASPM, ARSH
